GO term: tissue development
Species: Mus musculus
Database: Gene Ontology annotations
Description: The process whose specific outcome is the progression of a tissue over time, from its formation to the mature structure.
Identifier: GO:0009888
Synonyms: histogenesis
Parent terms: is a anatomical structure development
Child terms with annotated genes: trabecular meshwork development (3); ectoderm development (18); endoderm development (85); mesoderm development (116); digestive tract mesoderm development (1); epidermis development (363); biomineral tissue development (100); decidualization (31); mucosa-associated lymphoid tissue development (13); bone marrow development (12); tissue morphogenesis (702); lateral line development (2); epithelium development (1282); mesenchyme development (240); muscle tissue development (401); spongiotrophoblast layer development (15); connective tissue development (273); ganglion development (17); cardiac jelly development (3)
Aspect: biological process
Further genes annotated only to more specific terms: 1931
Evidence codes: IBA biological aspect of ancestor; IDA direct assay; IEA electronic annotation; IGI genetic interaction; IMP mutant phenotype; ISO sequence orthology; ISS sequence or structural similarity

Genes annotated directly (16):
- Ift80 (intraflagellar transport 80): acts upstream of or within, IMP PMID:32227389
- Nr5a1 (nuclear receptor subfamily 5, group A, member 1): acts upstream of or within, IMP (results in development of adrenal cortex) PMID:16176945 | involved in, IBA
- Dhcr24 (24-dehydrocholesterol reductase): acts upstream of or within, IMP (results in development of fat pad) PMID:14684813; IMP (results in development of subcutaneous adipose tissue) PMID:14684813 | involved in, ISS; IEA; ISO
- Prickle1 (prickle planar cell polarity protein 1): involved in, IMP PMID:25190059
- Ptf1a (pancreas specific transcription factor, 1a): involved in, ISS; IEA; ISO
- Gaa (glucosidase, alpha, acid): acts upstream of or within, IMP (results in development of abdominal fat pad) PMID:10547605
- Lamc1 (laminin, gamma 1): involved in, IBA; IEA
- Wt1 (WT1 transcription factor): acts upstream of or within, IMP (results in development of olfactory epithelium) PMID:15716344
- Fasn (fatty acid synthase): acts upstream of or within, IMP PMID:25565205
- Dll3 (delta like canonical Notch ligand 3): acts upstream of or within, IDA PMID:9272948
- Postn (periostin, osteoblast specific factor): acts upstream of or within, IMP (results in development of periodontal ligament) PMID:16314533
- Sall4 (spalt like transcription factor 4): acts upstream of or within, IMP (results in development of primitive endoderm) PMID:17060609; IMP (results in development of extraembryonic endoderm) PMID:17060609
- Lama1 (laminin, alpha 1): acts upstream of or within, IMP (results in development of Reichert's membrane) PMID:15102706 | involved in, IBA
- Barx1 (BarH-like homeobox 1): acts upstream of or within, IMP (results in development of stomach epithelium) PMID:15809042
- Mbd3 (methyl-CpG binding domain protein 3): acts upstream of or within, IMP (results in development of trophectoderm) PMID:17287250; IMP (results in development of epiblast) PMID:17287250
- Twsg1 (twisted gastrulation BMP signaling modulator 1): acts upstream of or within, IGI with Bmp4 (results in development of 1st branchial arch mandibular component) PMID:14681194

Genes annotated directly: involved in, IBA (18):
- Lamc2 (laminin, gamma 2)
- Ntn1 (netrin 1)
- Lamb1 (laminin B1)
- Lama5 (laminin, alpha 5)
- Ush2a (usherin)
- Ntng2 (netrin G2)
- Ntn5 (netrin 5)
- Ntn3 (netrin 3)
- Megf9 (multiple EGF-like-domains 9)
- Ntn4 (netrin 4)
- Lama3 (laminin, alpha 3)
- Lama2 (laminin, alpha 2)
- Nr5a2 (nuclear receptor subfamily 5, group A, member 2)
- Ntng1 (netrin G1)
- Hspg2 (perlecan (heparan sulfate proteoglycan 2))
- Lamc3 (laminin gamma 3)
- Lamb3 (laminin, beta 3)
- Lamb2 (laminin, beta 2)

Genes annotated directly: involved in, IEA (32):
Gsc, Dlg5, Itgb1, Nkx2-3, Gata5, Itga8, Pax8, Pax2, Wnt7a, Nkx2-5, Insm1, Col12a1, Pax5, Notch4, Lef1, Pax1, Col6a1, Col14a1, Wnt7b, Tcf7l1, Itga4, Tcf7, Lmo4, Klhl12, Tcf7l2,
Gata4, Cer1, Loxl3, Bmpr2, Hivep3, Fgr, Pax9
